Organism: Saccharomyces cerevisiae S288C
Source: Gene Ontology annotations
Aspect: biological process
Evidence codes: IMP mutant phenotype

Genes annotated directly (2):
- BIK1 (Bik1p): acts upstream of or within, IMP (has input KIP2) PMID:37093124
- SPC110 (Spc110p): involved in, IMP (has input CMD1) PMID:8886974

Further genes annotated to more specific terms (11):
- SPC34 (Spc34p)
- ASK1 (Ask1p)
- KAR3 (Kar3p)
- SPC19 (Spc19p)
- DAD2 (Dad2p)
- HSK3 (Hsk3p)
- DAD1 (Dad1p)
- DUO1 (Duo1p)
- DAD3 (Dad3p)
- DAD4 (Dad4p)
- DAM1 (Dam1p)

GO term: protein localization to mitotic spindle pole body
A process in which a protein is transported to, or maintained in, a location within a mitotic spindle pole body.
Identifier: GO:1902440
Synonyms: protein localisation in mitotic spindle pole body; protein localisation to mitotic spindle pole body; protein localization in mitotic spindle pole body
Parent terms: is a protein localization to spindle pole body
Child terms with annotated genes: protein transport along microtubule to mitotic spindle pole body (11)
